# PSMA2

Organism: Homo sapiens
Source: miEAA, miRTarBase mature

microRNAs (36):
- hsa-miR-548h-3p
- hsa-miR-132-3p
- hsa-miR-548x-5p
- hsa-miR-548am-3p
- hsa-miR-651-5p
- hsa-miR-548d-3p
- hsa-miR-548x-3p
- hsa-miR-5680
- hsa-miR-548z
- hsa-miR-3159
- hsa-miR-548j-3p
- hsa-miR-548ah-3p
- hsa-miR-548f-5p
- hsa-miR-548ae-3p
- hsa-miR-100-5p
- hsa-miR-99a-5p
- hsa-miR-548aj-3p
- hsa-miR-497-3p
- hsa-miR-548bb-3p
- hsa-miR-548ac
- hsa-miR-3668
- hsa-miR-595
- hsa-miR-153-5p
- hsa-miR-548g-5p
- hsa-miR-1468-3p
- hsa-let-7a-5p
- hsa-miR-302c-5p
- hsa-miR-548aq-3p
- hsa-miR-548aw
- hsa-miR-1250-3p
- hsa-miR-548aj-5p
- hsa-miR-186-5p
- hsa-miR-29c-3p
- hsa-miR-191-5p
- hsa-miR-212-3p
- hsa-miR-616-3p
